Organism: Homo sapiens
Source: miEAA, NPInter precursor

microRNAs (1):
- hsa-mir-150

microRNA set: NONHSAG023787
